terminal web assembly (GO:1902896)
Mus musculus, miEAA, GO Annotations indirect mature

microRNAs (4):
- mmu-miR-669f-3p
- mmu-miR-1912-3p
- mmu-miR-1192
- mmu-miR-495-3p
